GATA2 (part 3 of 3)
Homo sapiens, Harmonizome dataset ENCODE Transcription Factor Targets

GATA binding protein 2. This gene encodes a member of the GATA family of zinc-finger transcription factors that are named for the consensus nucleotide sequence they bind in the promoter regions of target genes. The encoded protein plays an essential role in regulating transcription of genes involved in the development and proliferation of hematopoietic and endocrine cell lineages. Alternative splicing results in multiple transcript variants.[provided by RefSeq, Mar 2009] (NCBI Entrez Gene Database, 2624)

Link: http://www.ncbi.nlm.nih.gov/gene/2624
Set type: transcription factor
Association: target gene-transcription factor associations by binding of transcription factor near transcription start site of gene
Measurement: transcription factor DNA-binding by ChIP-seq

Genes, continued:
HNRNPH1, ACTN4, FAM32A, TBC1D14, NKIRAS1, WNK1, QPCTL, FKBP1B, PYCR2, LOC389247, MAPK13, BLCAP, KRTAP7-1, DNASE1L2, MIR648, TMEM217, OPLAH, TMEM273, ADAMTS6, SLC35A5, ST3GAL6, CYP26A1, ALCAM, GRIA2, C2CD4A,
MIR4655, SSTR1, RNF103, FLRT3, SLC20A1, SIRPB2, SNORD37, SYN3, ERCC6, ABCD3, ATRX, FCGR2C, TAX1BP3, PILRB, TBC1D3F, PJA2, FYB2, KDM4B, LOC152225, INHA, UBC, TFRC, STK11IP, SNAI2, ELOVL6,
SNAR-B2, PLIN2, RNU12, ST7, DSCAML1, TTC32, TUG1, PPP3CC, GSK3B, RHOBTB1, KIAA0753, STUB1, FAM89B, SCARNA2, SH3PXD2B, MYL6, RAD51C, CLDN6, MIR19B1, PDCD6, KIDINS220, TBL1X, ZNF248, SLC39A10, DNAJB9,
SPATA31A7, PLEKHG2, TSPAN14, NF2, SPRED2, RRP15, PCGF1, ATG2A, MIR3153, CIPC, IFT80, ANKRD34C, IGFL4, ZSCAN10, RNF185, SFXN4, DCAF16, GABRG2, P2RX1, NAV1, CHPF2, CTNNBL1, ZNF260, NSUN3, TMEM229A,
LOC100289511, KREMEN2, SEPTIN12, HUS1, DNAJB8, LOC100499489, KIF21A, ATXN2L, H1-2, STXBP3, CCSER1, GAB2, LOC374443, ATP6V1C1, ELAC1, CTSC, IFIT5, SMA4, SPMIP3, DDX11L10, PMS2P3, PPP4R1, PNMA8A, ARAP3, ECSIT,
TNNI3, GPC6, GCH1, CXCR1, SHISA3, TFPI, ZNF566, ATP6V1D, CEP120, CLTC, AKIRIN2, NDUFC2, LOC644936, H2BP1, IFNGR2, PRDM10, DDX18, MGST3, MIR320C2, FAM216B, SSUH2, GTF2H2C_2, JARID2, MIR215, ASCC1,
ASIC2, STK17B, GRB14, ANKHD1, MARCHF4, DBF4, ATP6V0B, CASD1, MIR4469, UBE2W, SLC35F3, C11orf91, MIR3138, SNORD43, GTF2IRD1, H4C15, STT3A, PIK3CD, ALAS1, WDR77, PIH1D1, COL12A1, NLGN1, RTL9, LRRTM2,
SPATA7, ZNF527, MAX, ANKHD1-EIF4EBP3, DCX, GUSBP9, MYH16, CETN3, PROKR1, ZHX3, CCDC196, SGMS2, CROT, SLC25A13, ZNF320, BRD4, CEACAM18, HMX3, ADAM10, ZBTB38, SP140, PRXL2B, ST8SIA4, SNORD114-11, GDF10,
PIGP, CDC42BPA, MAPK15, ZNF57, TFEC, ZRANB2, H4C5, SLIRP, XPO1, NTN5, CNMD, TMEM131, FAM86FP, NOC4L, LPAR2, TMEM132E-DT, KRT19, C11orf24, KCTD3, CREBL2, AP1S1, S1PR2, ZRSR2P1, ABCC4, FAM228A,
ZNF556, MGLL, LY6G6E, MRPL15, GRIFIN, RNF145, XPNPEP2, RESF1, SRI, MIR550A2, SMU1, PLK2, CLDN4, KLHDC2, CLIP3, MIR4700, ZDHHC6, PBXIP1, MATCAP2, CCNT1, PNMA2, C5orf34, N4BP2L2, ZSWIM4, PTGDR2,
MIR30D, MTMR7, PEX11G, ARL13A, FBXL17, CHL1, EMC10, AAK1, DPP7, KLF4, STAP2, CLCN1, MIR141, ZNG1A, EIF4EBP2, PSMD12, ETFA, RAB3GAP2, VPS18, GATA3, TMEM191B, FBXW4P1, XKR5, WDR74, SLC44A1,
LOC730101, SMIM45, LRIG1, SUPT7L, BRF1, RMC1, HYMAI, GSTK1, OSBPL5, TVP23C-CDRT4, PRSS3, JMY, FLJ46066, LINC01555, UPP1, RNF144B, ZNHIT2, DHRS11, CCNL1, WDFY2, BIN3, EIF2S2, MIR550B1, YWHAB, KLF3,
SLC1A5, POM121L10P, PLK5, TRAF7, TVP23B, MIR1265, COQ5, SEMA4D, BRD3, DOCK4, MIAT, RHCE, MIR1915HG, ESF1, KIAA0408, MCUR1, ACY1, SPEN-AS1, CNTN6, NUMA1, GNA12, IGF2BP2-AS1, SPATC1L, HSPB1, LRRC34,
ITGB3, NECTIN2, FUT2BP, NOTCH2, MIR200C, CCDC136, MARCKS, AKAP11, CUEDC1, GRPEL2, GABARAP, SSH1, OR7G1, MROH7, MRPL23-AS1, PLSCR4, AHI1-DT, KRCC1, MIR496, MIR191, ZNF878, CNOT6L, OSBPL6, GPR4, CALR,
SYTL2, LDHAL6A, TEK, FER1L6-AS1, ZNF764, WWTR1-AS1, ZNF431, COL14A1, PEX19, DDX39A, MYDGF, TRIM5, INSRR, VPS26B, NCAM1, TMEM41B, MIR591, NSUN5P1, CCT6B, KLHL3, TRMT5, MEIS2, MLX, HSPE1-MOB4, COX16,
B3GNT3, SEC61B, AOAH, SLC22A13, GPRC5A, ABLIM2, ADRM1, LIX1, LRTOMT, NCBP1, LRIG2, CLK4, MRPS17, EBNA1BP2, SPIN4, RIC3, HERC3, CCDC150, PPP6R3, FAM219B, FAM149B1, TENT5C, NT5C, HYCC2, SUGP2,
SUB1, ABCA7, MORF4L2, UBE2J1, ACAD10, ROBO4, WNT3, RBIS, SNAR-C4, MYT1L, ANKRD44, RALB, MATN4, MGAT4B, LOC648987, SIX1, NOMO1, SPOP, DRAM1, VPS53, PPP4R3A, RASAL1, TRPS1, RTN4, TGM2,
MIEN1, CD99P1, MIR4645, RANBP6, H4C13, PDK1, TTC13, SUV39H1, HMBS, INTS7, DRP2, KMT2E, H2AC25, TMEM106B, ADCY6, FAM131A, ENTREP2, SNORA4, WDFY1, ZNF575, PHF10, CPA3, NCF1B, LINC00597, GPR108,
ZNF366, NPTX2, KANSL2, MAGEF1, RIC1, LINC00467, SIX3, SYDE2, ELAC2, MUM1, CELA2B, ZCRB1, ZBTB20, RNPC3, CIP2A, ELMO3, OSCAR, LHFPL7, DTNBP1, PPARD, PTGR2, NECTIN3-AS1, CERS3, RORA, C2orf76,
DCUN1D5, ARSB, NAALAD2, TMED10, SLC39A3, DYNLRB1, TLN1, PAWR, FAM138F, HNRNPH2, ARHGAP20, E2F2, LINC00596, THEM4, RBPJL, RPGRIP1L, DCAF13, MROH8, GAN, PCDHB12, KRIT1, TRIM58, HPS3, VCPIP1, KIF26B,
LOC644656, MYLK4, TOGARAM2, CHRD, FURIN, TUBB2A, APBA2, MAG, DDX11L2, MYL12A, LINC01465, GIN1, ZNF485, C1orf185, CD2BP2, FLJ36000, SIK3, CHD4, SPDYE5, CARD16, MIR324, ID3, UFL1, PAFAH1B3, NSG2,
SYCE2, CEL, MIR149, MIR4521, COA7, BCL9, CITED2, TNFRSF19, HSPA1L, VAC14, GORASP1, FMNL3, FXR2, SDCBP2, RILP, MLLT11, NR2E1, FJX1, POTEE, RPLP1, SNORA50C, CASC2, LIMK2, NPR2, ACSL4,
MTARC1, IKBKG, CDK13, FAM53A, LRRC8A, GCSAML, MADD, CELF3, EFNA3, SOBP, TAOK1, ZNF610, BOLA2, KIAA0825, CSTB, SREK1, STARD4, C1D, CKLF-CMTM1, TBC1D30, ARL6IP1, LMLN, LINC00184, TSPAN7, PCK2,
RMI1, HTR5A, RNF6, OGFOD2, AIDA, RARB, CLIP4, UROD, TXNDC12, LINC00161, DUSP5, PHF20, ZNF563, HRH3, NCAPD2, DPF3, SLC7A4, UGP2, TMEM17, SLC4A3, DCAF4, MIR1914, CD2, CDON, AFMID,
LOXL2, RBP3, HEXD, CACNB1, LOC283856, ZNF576, SNX18, EIF2S1, MTRF1L, KRT18, VAMP5, SNAI3, LBR, NPLOC4, CYP2A7, SNORA10, LNP1, PDRG1, EMG1, TOP3B, GGA2, PRIMPOL, MIR4705, LINC00460, SORBS2,
LDLRAD1, CADM4, PEX7, SNRPD2, EMC7, ATXN1, SNX8, PCDHA3, CDC42EP4, MIR4304, BAZ2B, LRCH4, KSR1, CEP41, S1PR3, EPHB6, SULT1B1, AMPH, BTNL2, SDC2, JRKL, IL9R, HECTD1, IFNAR1, ELFN1,
CDC14A, SPPL3, FAM47E-STBD1, VEPH1, ATPSCKMT, UBE2Q2P2, SIRT2, MAD2L2, MTOR, COLEC12, IGSF3, LRRC4, METAP2, PLA2R1, VDAC2, PATL1, IRS1, ITPKA, IL4, BLOC1S6, GIT2, SV2A, OSBPL8, THUMPD2, BTBD1,
HOXD1, LZTFL1, WDR88, PHTF2, FGF7P6, ABL1, ARL9, TNFSF18, SLC36A1, KCNJ10, MIR548AD, KCNA7, ESAM, PHB2, IL12RB2, MED21, EHBP1L1, USP12, SLFN5, CFC1, DPYSL2, RPL37, VAPA, PIR, COL25A1,
ENTPD4, CYB5R5, CECR2, RAMP1, LCN9, KCNN4, NUP93, MIR3131, ANKS1B, PPIP5K1, LECT2, MIR4654, RBPMS, ATP6V0A2, LOC606724, TNFSF15, CC2D1B, DZIP1, ABCB9, KIAA1549L, NIPSNAP1, JKAMP, TRDMT1, PPP1R42, LRRK2,
GABPA, SH3BGRL, SRGN, PHOSPHO2-KLHL23, PPIL3, PRTN3, KCNJ8, GPR85, PKMYT1, SYNE2, SETDB2, MIR4466, TCL1A, CCDC126, KIR2DL3, RIN2, NOS1, SLIRP-OT1, DHRS7B, SHC2, LOC100093631, MIR194-1, C4orf46, UBE2V2, ZNF717,
DNAJC13, OR2A1, P3H1, USF1, SH3BGR, NUF2, CD79B, GPR55, CUX1, DNAH6, ZNF444, HSD11B1L, IPO5, GIGYF2, MOB4, PTPRG, MCTS2, GP6, NPPA, RAB5A, FZR1, TRAPPC6A, SARM1, MRGPRX2, HBP1,
NOS3, OTUD6B, THYN1, TRPM7, TRIM7, LIMS4, TMEM182, GPATCH3, PIR-FIGF, NCAPD3, THAP8, TMEM192, CADPS, ALOXE3, ARMH1, TP53TG3C, STC1, MAPKBP1, EXOSC7, ZNF486, SULT2A1, LINC01599, PVRIG, MIR1247, GPALPP1,
FBXO4, AQP6, EHF, PACS1, CCDC85C, CCDC112, COL9A3, DBR1, GABBR2, MIR143, HNRNPD, TXNRD3, PALB2, SCN9A, SETD2, NPAS2, SHC3, MAP2K6, HDIP1, PGC, LYPD5, NECAP1, RABEP2, LRP6, DLGAP4,
STAU1, TEN1, CRIM1, TRMT10A, ANXA3, ATP6V0E2, FGD2, DRC8, TXNDC2, TSPAN9, S1PR4, CKLF, UQCC4, DPYSL3, ELOF1, SLC37A3, HUWE1, EXOSC10, TTC21A, ARL6IP6, ABT1, NFKBIZ, SERPINF2, GNL3, SLX4IP,
ADIPOR1, ZSCAN23, ZNF425, TRIM47, POPDC1, LIAT1, RNU11, FEZ2, CNTN1, FCGR2B, NXPE3, FRY, FCGR1CP, FBN1, GRIK5, ALAD, FGGY, SPRR2B, WRN, CLCN6, TSPAN2, NPM1, CDC34, SYNPO2, COX6A1,
DZIP1L, MIR1207, TMEM65, MRPL53, DGKQ, RAD18, CASZ1, CYP24A1, GTF2A1, EXOG, CSK, TXNRD1, LMNB1, ZNF793, KIAA0040, AGPAT1, DCTN4, LAYN, ELAVL2, FNDC9, KIFAP3, EFNA1, LOC100505795, FBXO11, AGAP9,
AK8, MSRB2, TRAF5, LOC100507217, BRD2, TPD52, EPB41L2, MIR671, NUDT21, AP2A2, TIA1, ATP5F1C, SUGT1P1, MEF2A, PLXDC1, UBE2Q2, NEU1, CCND2, ENO1-AS1, KRT79, HABP2, TMCO2, AEBP2, NAP1L5, GLRX,
PDCD4, ZNF280B, LOC100130899, DNAAF10, GGACT, LOC100289361, HEBP1, LGR5, LIPM, AGBL5, THAP3, AAGAB, H2AC4, MIR212, CLN3, CHMP6, POPDC2, EXTL1, HAMP, ASH2L, KCTD7, UBAP2, TMEM186, TFCP2, IGFBP1,
NME1, MIR4672, ECH1, H2BC11, SAP30BP, RNF150, SLC2A12, LOC100131496, GHITM, RELB, SLC16A10, UBL5, CCT5, SMPD4, PIK3R2, GAS2L2, ZNF582, COLGALT2, SIGLEC10, IL6, FBXO10, PHLDA1, BICRAL, TMEM87B, LRRFIP2,
SESN3, MTHFD1L, RIPPLY2, H2BC17, PABPC1, FKBP15, ANTXR2, BCL2, DLC1, LRRC4C, BRWD1, CLU, ZNF567, TSPAN17, SCCPDH, ZNF620, COL24A1, PKD2, LOC100506023, CDCA8, CSKMT, UBXN8, XGY2, HYLS1, NYAP2,
ITPRID2, IQCF2, AFF4, TMSB4X, EPO, NCR1, RASA2, EXOSC2, SLC6A2, MRPL58, PROCR, CCDC159, DIO3OS, EFCAB14, SNAR-C2, CCL2, TRIP12, LOC100630923, SNAP25, LOC728392, LIPC, DIRC3, CPEB2, SLC26A2, AGAP4,
CERS4, HOXA7, USP31, DMTF1, BABAM2, ABCA15P, WDR7, PDIA5, KIRREL2, FITM2, FDFT1, RPH3A, IL7R, SPDYE1, CCDC181, NAMPT, FOS, NRG4, COA6, RBM27, FAT4, FAM66A, IPMK, SACK1E, FOXK1,
XRCC4, ARMCX3, ENO3, CARF, MRPL44, METTL14, RNF44, EAF2, TFR2, PAPPA, LRRC58, KDM3B, CEBPZ, GTF2I, MIR3622B, ELP5, CDC27, FSD1L, TTK, PLEKHA8P1, CD33, G6PC3, LINC00575, RND3, ZNF649,
ACAD9, TCEAL8, CDCA7, AHCTF1, ZNF195, BCCIP, ARHGEF11, ANKRD30BL, KLHL32, TBC1D4, RMDN3, MAGEA2B, BBS9, ZNHIT3, LPGAT1, FBXO30, KLHL42, ORC6, WIF1, CCDC122, HBQ1, EPX, SSPN, C2orf42, TM9SF3,
HTRA1, WIPI1, ZNF702P, ZFP91-CNTF, PACRGL, RGS8, ATP8A2, TMEM170A, VSNL1, CHN1, SP3, PPP1R17, NDEL1, MIR636, PISD, COQ8A, SENP7, WFIKKN2, TUBB1, PPP2R1B, TUBB, MIR4690, DMXL1, ROR1, RPL24,
ADNP, VWF, LMOD3, OSBPL11, CCDC140, SNAR-A4, MIR29C, ATRAID, VWC2L, GDF15, EAPP, SYT1, C5AR2, MIR4289, FIZ1, NIF3L1, SCOC, ZNF850, SNORA84, CEP295, DUSP4, CIB1, PODNL1, RIMS1, HYOU1,
FAXC, MIR605, METTL21A, TARS1, DBNDD1, ENC1, LRP5, SUMF2, ALDH16A1, FEV, TMEM135, AFF2, JADE1, H2AC19, TMEM191A, RRP1, RPL13AP20, SAMHD1, TADA2A, TLCD5, NOVA2, COL22A1, H2BC26, CBLL1, LARP6,
MBTD1, FITM1, BUD23, MIR4439, POM121C, SLC22A4, ZDHHC4, NMRAL1, POLA1, LEPROT, SLIT3, GRK6, CREB3, PGD, PARP1, OIP5-AS1, AMHR2, LINC00314, ZNF860, AIP, SYF2, LOC100289230, ATG3, MUC17, RIPK2,
MAP3K20, HSD17B4, SYNJ2BP, GCNT2, SELENOI, KLF10, PGAP2, H3C1, CRLS1, FRA10AC1, HIRA, LUM, MRPS33, ACTB, MIR647, PRDM10-DT, NEK1, LIN54, NT5C3A, LIMD2, LOC100507140, SPTBN5, MIR150, CAV1, FOXJ1,
DDX49, CFAP97, RNF141, ALDH3B2, SPRY2, HAND2-AS1, MS4A12, GYPA, ZNF124, BLOC1S5-TXNDC5, CABLES1, CDC42SE1, CD9, MOCOS, SCHIP1, ZSWIM6, PTPN4, FPGS, DNAJB11, ZBTB41, RUNDC1, PCED1B, CEP85L, LRFN2, RPS14,
EGLN2, NOP14-AS1, RBM45, JAML, SNX3, ROM1, ATP2B3, SS18, RAC2, DMXL2, RHAG, UBOX5, MCAM, RNF217, WDR75, EEF2, SCN4A, RGS20, CRPPA, ANKRD45, POLR2J3, CD300LD, HMBOX1, H2BC14, ABCF3,
RBMS3, PNRC2, ZNF398, ZNF146, SRD5A3, LEKR1, MYO18B, WRNIP1, EPB41L4B, THAP7, ADK, DUSP19, ZNF468, PRR19, LOC641746, PRKCH, SNAPC3, MIR548H2, CD207, PARVB, PKHD1L1, FHDC1, MIR548F3, HSF1, DENND1A,
HEATR1, LOC441454, TMEM233, SPINT4, TACR1, VMO1, SMUG1, NDRG1, DICER1, RIMBP3B, QRICH2, SEC24D, RTN3, MIOS, BLZF1, USP32P2, ASZ1, SALL4, SLC6A19, SEC24A, JPX, PNN, GREB1, LOC100499194, SCML1,
LOC400548, SNORA64, SNAR-A5, UBE2V1, ERCC6L2-AS1, PRAM1, SLC1A3, ARHGAP12, ZNF506, PPP4R2, C1QTNF6, H2AZ2, DZANK1, RETREG2, ZNF433, HIVEP2, NUDT7, ZNF207, SYMPK, FOXA3, SCO2, HNMT, GTF2IRD2P1, LOC100131564, DAD1,
TRAPPC8, SORD, MNT, PMM2, MAPK6, IL6ST, TCP11L2, GOLGA1, STAG3L3, CLDN12, CFAP206, KBTBD2, DCP2, GGT5, STAU2, NDUFS3, H2AZ1, DNAJB2, NIPBL, IRAG1-AS1, RBFA, AP3M1, CFAP97D1, PLCG1, LINC00482,
CFAP210, DDX1, MIR138-1, SLC2A2, MFAP3, CLOCK, RASSF8, HTR7, CHI3L1, MC4R, MAD1L1, CAMK2A, BTBD19, TMC3, BHLHE40, CTCF, EFHD2, WDCP, MIR223, SDAD1, CDKN2A, SNORD18C, KAT6A, NFKB1, ATP5IF1,
NUMB, MGP, MMS19, RAB21, DBI, MAN2A1, MRPL55, APPL1, ADCK1, LFNG, GIMAP5, GPR183, NUDT6, RIMBP3C, SLC50A1, CSN3, PPP2R3C, RHOF, RPAP3, CCDC50, AP4E1, OSGEP, KATNAL1, ELOVL4, MOB3B,
ZSCAN31, RHBDD1, GADD45A, PIAS4, CASTOR1, APMAP, TIPARP-AS1, TLX2, ITFG1, ZNF184, PRKACA, DDX12P, NRP2, MCM10, MTRNR2L8, INKA2, ZNF329, UGGT2, RNU4ATAC, TP53I3, ANKIB1, CALHM5, STXBP6, HERC2P3, C2CD4B,
SMYD1, MIR375, PRDX5, FAM20B, LIPT2, PABPC4, MAGEA2, RPP38, CDK5R1, CPQ, UNC79, RAPGEFL1, PIP4K2A, RFESD, NCOA7, CAMSAP2, ACTA2, BICRA, CRTAC1, CPT2, EZH1, UBE2B, NEFM, VPS50, PPP1CC,
PDE4A, SFXN2, CYB5D1, ZNF430, POLR3G, TRIM13, TMEM9, MIR21, TMSB15B, C1QL2, EPHA3, CPA4, ZNF587, ABHD3, H2BC12, HLTF, THAP7-AS1, MIR4681, PRSS41, SWI5, CD274, AGFG2, SYNJ2BP-COX16, FSCN1, NEO1,
CEP57, ARID5B, EAF1, DNAH8, RIDA, TEX9, TXNRD2, SLC2A3, TECR, ARMCX1, FXYD2, MIR125B2, FAM216A, BORCS8, PLEKHH1, RAPGEF2, TCHP, MAGI1, MLF1, LACC1, YARS2, HTR7P1, UNC13B, ESM1, NOL11,
DRC4, CAMKMT, TMEM105, CCDC62, TM9SF2, ARL15, PLGRKT, COMMD9, METTL13, GPN1, GLMN, NCCRP1, GBP2, TNIP1, AMH, ARMCX5-GPRASP2, FAM66E, ADAM20, ABCF2, IZUMO1, H2BC7, SNORA63, POLR1C, YJU2, PLA2G2D,
ASIC1, ACTRT2, LOC100507443, RLBP1, KDELR2, GHSR, TRIT1, SCN2A, FTO, NHLRC2, PTPRVP, PLPPR2, NPM2, ENPP6, SLC37A4, RNASET2, MCUB, RAB20, ALYREF, TMEM144, SCAMP5, TNRC6C, GDF11, TBC1D9, FAM86B1,
TMEM59L, ATG4D, MIR196B, NOMO2, LRRC46, BOD1, USHBP1, NSMCE2, NOS1AP, DPY19L1, NFATC4, ANKS3, BTBD8, SAR1A, PPBPP2, DNAJC18, TEX2, PTEN, OR1F1, MIR154, SMARCA5, ZNF181, MIR550B2, MTHFR, MIR5100,
THAP11, NTMT1, TBC1D10B, SEC62, NIPAL2, DDIAS, LINC00265, SIN3B, ERCC4, BZW2, NRXN3, C8orf58, FTX, LOC145837, IFT70B, PLA2G1B, SLC25A51, AGO2, TLR6, XYLB, H2AC11, CXXC4, MIR1248, FAM50A, NBPF11,
UBA5, ZC2HC1A, KIF5A, APEX1, TRIQK, MARCHF7, UTS2, ISOC1, PARD3, TMEM259, HSPE1, ZKSCAN1, GRHL3, FZD7, PANK4, RAD51B, NOL4L, ARL13B, DDX23, OR4F5, XG, TPSG1, E2F3, SYT4, RNF7,
KRTAP9-9, LIMCH1, TOB2, NMB, WFIKKN1, LARP1, ARL11, TAS1R2, SPI1, SLC6A1, DPH5, RNF138, PFDN1, SRGAP3, CMKLR2, MAPK10, DUSP2, MFNG, SQLE, UTP18, PAX3, FAM120A, ATP4A, SPRR4, CLCN3,
CDKN2AIP, ELMOD2, PCCB, KPNA1, ATP6V1E1, POMZP3, GADD45G, SKIDA1, WWP1, UBXN7, LCMT2, MGC72080, ESPN, SCMH1, CLCN4, ERCC1, NMUR1, APBB2, ADAM22, ZNF540, MOSMO, RNF115, CRADD, POU2F1, HECW2,
PCF11, TNFAIP2, GOLGA6L10, TCERG1L, TFIP11, RRN3P3, CA4, SNAR-A9, FAM86HP, SPDL1, CYTOR, ABCB8, RXFP4, ENTHD1, C14orf180, SLC23A2, ADISSP, RBAK, PPM1A, MIR320B2, MIR4729, DRC12, MARCHF5, ADAMTSL1, GCSH,
LIPA, ICAM5, KCNAB2, ARID1A, RFX7, MYOG, SNORD114-9, DNAJC27-AS1, NOTCH2NLA, SCFD2, SIRAL1, ZFP37, PSMG1, KCNQ5, HERC2P2, KATNA1, RXRG, PQBP1, CAPZA1, FAM221A, ERMARD, ASAP1, RALA, DNAL4, CXADR,
COPS6, PIGC, MIR3662, SLC4A11, NBEAL1, CNOT7, SYCN, TIMM17B, RSRC1, HSD17B12, DBT, TM4SF18, NR3C1, LOC100506801, ERICH1, TAF12, H2AC8, TTC3, EBF2, HSF2BP, FLRT2, ICA1L, ZNF584, NEAT1, SLC9A1,
KLHL4, MAPRE1, MRPL10, PREPL, PGAP1, MICU3, KIAA1958, RHD, RPL23, KCNB1, RORC, TMEM64, CPEB3, RGS4, PPP2R2A, KATNIP, XPA, COMMD4, GJA3, AP4S1, RBM48, ORC4, MAP3K4, HES7, CCDC70,
POLG2, LOC100505716, KBTBD3, SOCS2, ZNF442, COMMD8, RAB18, ENPEP, GRID1, HSP90AA1, ZNF219, ZNRF4, SNAR-A11, MIR4666A, PRC1, LOC100506178, TOPBP1, RPS11, NEFL, AQP10, KDM2A, TAX1BP1, PWWP2B, NR6A1, TMEM72,
DDX20, EXOC6B, MIR3180-3, PPEF1, MIR181D, GDAP1L1, LINC00273, KRI1, ATP1A3, NEXMIF, XTBD1, MFSD2B, CNTLN, LPAR3, PLTP, TSPEAR, PAQR8, GAS1, MICOS13, ZG16B, MIR4694, TBC1D20, IFFO1, SPSB3, ARRB1,
FRG1, DZIP3, PKIA, LEPR, CCNE1, PLXNC1, LIMS3-LOC440895, GOLGA6B, NCK2, AQP8, DUSP21, MAML3, WDR82, CAPG, ANKRD50, FLVCR1, GGTLC2, INPP4A, YIF1B, HSPB2, MAPKAPK3, NEBL, PRRC1, PGAM1, EEF1A2,
FGF7P3, TNPO2, GNB3, NDUFS2, SPRYD3, MMP23A, PLPP6, NDFIP1, PXMP2, IL1A, C1GALT1, CRYGA, ECD, SLC35G2, ETNPPL, RNF32-DT, EFCAB7, ANXA2, SHISA7, LOC100131347, PRR13, CDK17, MARCHF6, GFOD3P, MDH1,
HOGA1, ZCCHC2, RAB39B, ABCA2, ZFHX3, SERPINA3, GATA1, C1orf53, SFRP5, SERPIND1, SHC4, SNX21, ZNF608, OR8A1, EPHA4, SLC25A21, NAPB, DDX52, LOC286367, MFAP5, KCNK15, SH3BP4, KLHDC7A, TRIM9, ZNF296,
SNORD49A, DHCR7, CRKL, TSLIG3B, GOLGA2, RPL36A, UQCC6, EDN1, H2AC13, SNAR-E, ZNF276, C18ORF21, B3GNT7, NIBAN1, ST6GALNAC3, MIDEAS, RNASEL, EXOSC1, FAM151A, ABHD16B, SNORA21, IFITM10, ZNF792, ZC3H14, FBLL1,
MIB1, SEC11A, CBL, TBC1D3H, SHOX2, NSL1, VPS33A, HNRNPA1L2, CIRBP, TRAPPC9, SORCS1, PRDM15, ADPRM, AP3S1, MIR4659A, KDM6B, SLC45A4, TMEM151B, PKN1, INKA1, GTSF1L, HSPA1B, SDHA, IGFBP5, GPHN,
MIR184, AK9, GLB1, ITSN1, NR1D2, UTS2B, PPIL1, ABCC8, LOC643770, CDNF, TSEN34, CENPS-CORT, H1-5, HMG20B, CSTF2T, PTDSS2, C2CD4C, TRAPPC12, CEMIP2, GBA1, ZNF773, FLJ12825, BOK-AS1, MYH9, MAPKAPK5,
BNIP2, COL4A2, COMTD1, GGH, CRIP1, RPS27, CXCR6, CELA3A, MIR3176, BMPR2, GCSAM, B4GALT7, THRAP3, GNPDA2, FNBP1L, PCDHGA7, KYAT1, TES, H3C10, LINC03033, EPHA5, PRMT1, MAT2A, MYH10, APOL2,
UBALD1, NOL3, ANAPC16, LOC728730, C2CD5, YEATS2, MCRIP1, NBPF15, CHAC2, LOC653653, METTL23, ATP13A1, MASP2, NAAA, TMEM101, VPS13C, CD2AP, MFGE8, SLC35D1, CLEC9A, ATF7IP, NPRL3, HYAL2, LOC389705, DGCR5,
PKM, THOC1, HNRNPH3, NMU, EFNA5, IFFO2, IRS2, SRCIN1, PRPS1, MIR3941, H2AC18, MIR4472-2, DGAT1, SNORD59A, EVI5L, TCFL5, RPH3AL, ELF5, IFT43, TMEM109, TAF4B, ZBTB18, THPO, USP30, EPB41L5,
LOC392232, HCFC1, FSIP1, UNC93B1, HDHD2, SPECC1L, ARHGAP8, HS6ST1, DEK, SENP8, CTSB, ECM1, H2AC16, FAS, CXCR4, DLL4, EMC6, PRDM11, FIBCD1, BMP2K, LOC100126784, ROCK2, ZNF217, SNHG29, ABHD6,
TSPAN8, PIP5K1C, INSIG2, MYNN, WDR1, MIR365A, ANKRD20A3P, GTF2F1, IARS1, IRF2BP1, MTFP1, CAP1, ZNF789, LCA5, FCN1, SULT1C4, QPCT, SERF1B, LOC647323, DHFR2, GTF2H5, MTFR1L, RBM8A, ATP2C1, RFX3,
MIR3180-5, ZDHHC17, MTR, UGCG, SLC7A5, ODR4, TLE4, ARB2A, GP1BB, C11orf87, RPAP1, RMI2, RGS16, LINC00327, LIG4, PATJ, ZNF44, ORMDL3, MEA1, LPXN, FAM184B, FLVCR1-DT, CDKN2B, TMEM205, WASH3P,
MANSC4, MRPL52, KLHL18, EGR2, CCDC148, GOLGA6D, NBN, LRRC4B, MIR4792, BAHCC1, GOLGA6L9, CDCA2, CLEC18B, MAN2C1, NSG1, TAS2R3, RASGRP3, RELL1, H3C11, FBXO38, BAIAP2L2, GPSM2, TCN1, SHMT1, P2RX7,
ROCK1P1, PPP1R10, MRPL51, ADO, ZNF613, ABHD17B, MRPS11, CMTM5, RASSF3, KRT7, DAGLB, SGSH, DTL, GK5, GUCA1A, IDUA, BLVRB, ITPKC, KIF23, DIS3L2, SNAR-C3, USP1, ACVRL1, OR10S1, TNFSF10,
LHX6, PRIM1, MAPK4, PALMD, ISLR2, BCAR3, MIR632, SNORD88C, ENDOV, PSPC1, TLR7, SLC10A1, WASHC4, CHRNB3, DYTN, CNDP2, PHF23, MIR663A, ARFGEF3, TTLL5, FNDC3A, LOC653513, KLHL40, ZNF362, GPI,
PEX11B, COMMD7, AQP7P1, PYGO1, LOC100134868, PRMT5, PUDP, MEIS1, PHACTR1, HOXA2, RCOR1, KCTD8, TIMM9, GSTA4, SCPEP1, CRAT, CAPRIN2, MIR1284, RRN3, COPS7B, GBP1, LOC100288911, RANBP2, C2CD2L, CC2D2B,
PLAAT3, KCNJ15, TRAK1, ACVR2B, ZNF253, IGF2, ALDH4A1, MOGS, ARHGAP11B, MBD3L3, SPRR2E, SMIM8, NEK10, DCAF7, CPT1A, TPD52L2, MFSD1, H3C15, RRP1B, RFWD3, NR1H2, NUP98, MIR4715, SLC12A4, LMAN1,
PLEKHA6, PCDHGB2, FAM86B2, LY6D, IGLON5, MIR876, CSF3, KEAP1, ODF2, MKNK2, AEN, ZNG1B, ADAM23, TIMM10, EPSTI1, BTG1, DNAJC30, M6PR, KLHL28, ATP1B2, SEMA5A, RNF122, SERPINA9, SOX11, MMP11,
MIR3202-2, LOC100130417, ELOVL5, HPF1, ANP32E, ANP32B, H2BC4, CHST8, OPRD1, MIR3664, MYORG, MPST, N4BP2, LOC100190986, LRGUK, RNF213, WHAMM, TBC1D13, MT1A, SLC18A1, LOC728743, WBP2, ETNK1, TRIM8, NPTN,
SPATA31A5, CRYGD, HYPK, KCNH7, SND1, SPTAN1, MAVS, TEP1, PPP2R5E, SNORD1A, MYL12B, PLD1, AP2M1, RNF10, SLC30A2, EDEM2, OPRM1, PKLR, STK25, CALHM4, FUZ, C2orf66, BCDIN3D, SAE1, MYCBP,
GNG5, DKK1, PTPN7, FMC1, MBD2, SAT2, WDR20, AZI2, CHGB, LOC100133920, MTERF1, TNFSF12, EFEMP1, NANP, MED7, JAKMIP2, ZNF230, PIBF1, ALG2, APTX, SNRPG, LINC02913, PDCL3, DSN1, PMS2P2,
HHIP, GCNT1, TMPRSS11F, LOC100132741, COMMD1, ART4, GALK1, MIR3909, EPHB3, LOC100287036, SLC35E1, BTBD7, AP3S2, CUL5, TNNT2, CCER2, SNAR-A10, PKD2L2, ATM, ADH4, PITPNB, ERAP2, GRIN1, LPIN1, CMKLR1,
TRMT6, MPP4, BSDC1, ST7-OT3, BSN-DT, PIM1, RNASEH2C, SPCS2, LTAP1, RGL1, RPPH1, CD58, ATP1A1-AS1, ZNF235, UNC50, POLD1, SNHG5, LRRC70, MB, HYCC1, CCDC85B, KMT2A, ICAM2, PHF24, ZNF503-AS1,
GYPE, GDF2, PROCA1, SYT5, BHLHE41, C9orf72, WASH7P, SCRT1, ST3GAL2, FAM184A, ZNF547, GPR39, YPEL2, ZNF367
